# monocarboxylic acid metabolic process

Organism: Rattus norvegicus
Source: Gene Ontology annotations
Aspect: biological process
Further genes annotated only to more specific terms: 523
Evidence codes: IEA electronic annotation; ISO sequence orthology; ISS sequence or structural similarity

The chemical reactions and pathways involving monocarboxylic acids, any organic acid containing one carboxyl (COOH) group or anion (COO-).

Genes annotated directly (4):
- Mcat (malonyl-CoA-acyl carrier protein transacylase): involved in, IEA
- Oxsm (3-oxoacyl-ACP synthase, mitochondrial): involved in, IEA
- Cyp1a2 (cytochrome P450, family 1, subfamily a, polypeptide 2): involved in, ISO
- Glyat (glycine-N-acyltransferase): involved in, ISS

Identifier: GO:0032787
Synonyms: monocarboxylate metabolic process; monocarboxylic acid metabolism
Parent terms: is a carboxylic acid metabolic process
Child terms with annotated genes: acetate metabolic process (4); lactate metabolic process (18); pyruvate metabolic process (93); creatine metabolic process (3); fatty acid metabolic process (358); biotin metabolic process (3); bile acid metabolic process (38); glycolate metabolic process (3); pantothenate metabolic process (3); formate metabolic process (3); mandelate metabolic process (1); D-gluconate metabolic process (1); glucuronate metabolic process (5); unsaturated monocarboxylic acid metabolic process (3); kynurenic acid metabolic process (5); penicillin metabolic process (1); retinoic acid metabolic process (25); glyoxylate metabolic process (6); monocarboxylic acid catabolic process (116); monocarboxylic acid biosynthetic process (167)
